# chromatin silencing at rDNA (GO:0000183)

Organism: Drosophila melanogaster
Source: FlyEnrichr library GO Biological Process GeneRIF Predicted zscore
Set type: genes predicted for the term from their co-expression with genes already linked to it

Genes (34):
Bap170, bin3, BRWD3, cnk, Dcr-1, dom, dx, E(bx), east, enok, fs(1)h, Ge-1, Girdin, H, hang, hop, hyd, Mi-2, mld, Mgtor, nito, Nup153, Nup154, Nup358, osa,
pds5, Polr2A, rno, Spc105R, Su(z)12, Sym, Tlk, trr, woc
